Organism: Rattus norvegicus
Source: Alliance of Genome Resources disease annotations
Evidence codes: IEA electronic annotation

Associated genes (1):
- Ercc6 (ERCC excision repair 6, chromatin remodeling factor): implicated via orthology, IEA based on ERCC6 (Hsa)

Disease: age related macular degeneration 5
An age related macular degeneration onferred by heterozygous mutation in the ERCC6 gene on chromosome 10q11.
Identifier: DOID:0110028
Synonyms: ARMD5
Parent terms: is a age related macular degeneration
